Organism: Homo sapiens
Source: miEAA, GO Annotations indirect mature

microRNAs (68):
- hsa-miR-939-3p
- hsa-miR-4692
- hsa-miR-6799-5p
- hsa-miR-205-3p
- hsa-miR-4649-3p
- hsa-miR-4514
- hsa-miR-4478
- hsa-miR-6849-3p
- hsa-miR-652-3p
- hsa-miR-6511a-5p
- hsa-miR-4525
- hsa-miR-7160-5p
- hsa-miR-3148
- hsa-miR-4762-5p
- hsa-miR-362-3p
- hsa-miR-335-5p
- hsa-miR-6894-5p
- hsa-miR-3187-5p
- hsa-miR-6501-3p
- hsa-miR-6827-3p
- hsa-miR-4668-5p
- hsa-miR-3929
- hsa-miR-6825-5p
- hsa-miR-6870-5p
- hsa-miR-661
- hsa-miR-4722-5p
- hsa-miR-2392
- hsa-miR-4723-5p
- hsa-miR-196a-3p
- hsa-miR-3605-5p
- hsa-miR-4665-5p
- hsa-miR-485-5p
- hsa-miR-6134
- hsa-miR-6851-5p
- hsa-miR-3671
- hsa-miR-6722-3p
- hsa-miR-3689d
- hsa-miR-5698
- hsa-miR-193b-3p
- hsa-miR-665
- hsa-miR-5189-5p
- hsa-miR-329-3p
- hsa-miR-4645-5p
- hsa-miR-1247-3p
- hsa-miR-6880-5p
- hsa-miR-340-3p
- hsa-miR-7111-5p
- hsa-miR-6893-5p
- hsa-miR-4673
- hsa-miR-612
- hsa-miR-1285-3p
- hsa-miR-766-5p
- hsa-miR-1205
- hsa-miR-6808-5p
- hsa-miR-6132
- hsa-miR-1827
- hsa-miR-1910-3p
- hsa-miR-766-3p
- hsa-miR-1-3p
- hsa-miR-1909-3p
- hsa-miR-625-5p
- hsa-miR-6884-5p
- hsa-miR-1275
- hsa-miR-5010-5p
- hsa-miR-607
- hsa-miR-940
- hsa-miR-6836-5p
- hsa-miR-6860

microRNA set: (3R)-3-hydroxyacyl-CoA dehydratase activity (GO:0080023)
